endocardial tissue
Mus musculus, Alliance of Genome Resources curated wild-type expression

Identifier: EMAPA:17868
Parent terms: part of heart
Aspect: anatomical structure

Genes expressed here (62):
- Cdkn1c (cyclin dependent kinase inhibitor 1C): (TS23, immunohistochemistry) PMID:11218061; (TS21, immunohistochemistry) PMID:11218061; 1 more
- Kdr (kinase insert domain protein receptor): (TS21, knock-in reporter) PMID:10433823
- Cxcr2 (C-X-C motif chemokine receptor 2): (TS21, immunohistochemistry) PMID:11444905; (TS22, immunohistochemistry) PMID:11444905
- Stab1 (stabilin 1): (TS28, RNA in situ) PMID:15907457; (TS22, RNA in situ) PMID:15907457; 1 more
- Egfl7 (EGF-like domain 7): (TS21, RNA in situ) PMID:15162510
- Pygm (muscle glycogen phosphorylase): (TS23, RNA in situ) PMID:21267068
- Tagln2 (transgelin 2): (TS22, RNA in situ) PMID:12049783; (TS26, RNA in situ) PMID:12049783
- Runx2 (runt related transcription factor 2): (TS21, RNA in situ) PMID:14648841; (TS24, RNA in situ) PMID:14648841
- Eng (endoglin): (TS28, immunohistochemistry) PMID:21601656
- Stk33 (serine/threonine kinase 33): (TS23, immunohistochemistry) PMID:16176263
- Flt1 (FMS-like tyrosine kinase 1): (TS25, RNA in situ) PMID:8573716
- Tll1 (tolloid-like): (TS21, RNA in situ) PMID:10331975
- Nrg1 (neuregulin 1): (TS26, RNA in situ) PMID:9342050; (TS23, RNA in situ) PMID:9342050
- Acer2 (alkaline ceramidase 2): (TS23, RNA in situ) PMID:21267068
- Thbs4 (thrombospondin 4): (TS23, RNA in situ) PMID:21267068
- Irx6 (Iroquois homeobox 6): (TS21, RNA in situ) PMID:11520674
- Fgfr3 (fibroblast growth factor receptor 3): (TS22, RNA in situ) PMID:16123981
- Gas1 (growth arrest specific 1): (TS21, immunohistochemistry) PMID:11356029; (TS22, RNA in situ) PMID:11356029
- Crtap (cartilage associated protein): (TS24, immunohistochemistry) PMID:10429950
- Itgam (integrin alpha M): (TS21, immunohistochemistry) PMID:20069263
- Col8a1 (collagen, type VIII, alpha 1): (TS21, immunohistochemistry) PMID:1847345; (TS23, immunohistochemistry) PMID:1847345
- Axl (AXL receptor tyrosine kinase): (TS28, knock-in reporter)
- Foxc1 (forkhead box C1): (TS28, knock-in reporter) PMID:10479458
- Itgal (integrin alpha L): (TS21, immunohistochemistry) PMID:20069263
- Smad2 (SMAD family member 2): (TS24, immunohistochemistry) PMID:15376321
- Crip2 (cysteine rich protein 2): (TS28, immunohistochemistry) PMID:21601656
- Lyve1 (lymphatic vessel endothelial hyaluronan receptor 1): (TS25, immunohistochemistry) PMID:18816838
- Irx5 (Iroquois homeobox 5): (TS21, RNA in situ) PMID:11520674; (TS21, RNA in situ) PMID:11118473
- Rasip1 (Ras interacting protein 1): (TS28, RNA in situ) PMID:19272373
- Cdkn1b (cyclin dependent kinase inhibitor 1B): (TS25, immunohistochemistry) PMID:11218061; (TS23, immunohistochemistry) PMID:11218061; 1 more
- Itgax (integrin alpha X): (TS21, immunohistochemistry) PMID:20069263
- Klf2 (Kruppel-like transcription factor 2 (lung)): (TS23, RNA in situ) PMID:21267068
- Sgpl1 (sphingosine phosphate lyase 1): (TS26, immunohistochemistry) PMID:23041657; (TS23, immunohistochemistry) PMID:23041657
- Stab2 (stabilin 2): (TS28, RNA in situ) PMID:15907457; (TS27, RNA in situ) PMID:15907457
- Adcy4 (adenylate cyclase 4): (TS22, RNA in situ) PMID:16615126
- Smad5 (SMAD family member 5): (TS24, immunohistochemistry) PMID:15376321
- Slc6a9 (solute carrier family 6 (neurotransmitter transporter, glycine), member 9): (TS28, knock-in reporter)
- Osmr (oncostatin M receptor): (TS27, RNA in situ) PMID:12049776
- Sox9 (SRY (sex determining region Y)-box 9): (TS23, RNA in situ) PMID:9119111; (TS22, RNA in situ) PMID:9119111; 1 more
- Slc16a12 (solute carrier family 16 (monocarboxylic acid transporters), member 12): (TS23, RNA in situ) PMID:21267068
- Smad9 (SMAD family member 9): (TS24, immunohistochemistry) PMID:15376321
- Elk3 (ETS transcription factor ELK3): (TS24, RNA in situ) PMID:11287193
- Smad1 (SMAD family member 1): (TS24, immunohistochemistry) PMID:15376321
- Tm4sf1 (transmembrane 4 superfamily member 1): (TS23, RNA in situ) PMID:21267068
- Tgfb2 (transforming growth factor, beta 2): (TS21, immunohistochemistry) PMID:11830573
- Procr (protein C receptor, endothelial): (TS28, immunohistochemistry) PMID:12195698
- Fn1 (fibronectin 1): (TS24, immunohistochemistry) PMID:8937746; (TS23, immunohistochemistry) PMID:8937746
- Atp1b1 (ATPase, Na+/K+ transporting, beta 1 polypeptide): (TS23, RNA in situ) PMID:21267068
- Npr3 (natriuretic peptide receptor 3): (TS23, RNA in situ) PMID:21267068
- Col8a2 (collagen, type VIII, alpha 2): (TS23, immunohistochemistry) PMID:1847345; (TS21, immunohistochemistry) PMID:1847345
- Itgb5 (integrin beta 5): (TS21, RNA in situ) PMID:11936189; (TS21, RNA in situ) PMID:8821033
- Cited1 (Cbp/p300-interacting transactivator with Glu/Asp-rich carboxy-terminal domain 1): (TS23, RNA in situ) PMID:21267068
- Hbegf (heparin-binding EGF-like growth factor): (TS21, knock-in reporter) PMID:20530548; (TS25, knock-in reporter) PMID:20530548; 1 more
- Tal1 (T cell acute lymphocytic leukemia 1): (TS21, immunohistochemistry) PMID:8118024
- Rabgap1l (RAB GTPase activating protein 1-like): (TS22, knock-in reporter) PMID:10585558
- Itga7 (integrin alpha 7): (TS21, RNA in situ) PMID:9019241; (TS24, RNA in situ) PMID:9019241
- Plxnc1 (plexin C1): (TS22, RNA in situ) PMID:15661641
- Itgb2 (integrin beta 2): (TS25, immunohistochemistry) PMID:20069263; (TS26, immunohistochemistry) PMID:20069263; 1 more
- Esam (endothelial cell-specific adhesion molecule): (TS21, RNA in situ) PMID:11279107
- Pecam1 (platelet/endothelial cell adhesion molecule 1): (TS24, immunohistochemistry) PMID:18570254; (TS22, immunohistochemistry) PMID:21932312
- Crim1 (cysteine rich transmembrane BMP regulator 1): (TS25, knock-in reporter) PMID:17106887
- Itgb1 (integrin beta 1 (fibronectin receptor beta)): (TS23, RNA in situ) PMID:9019241; (TS21, RNA in situ) PMID:9019241; 1 more
